Organism: Homo sapiens
Source: Enrichr library Jensen TISSUES
Set type: genes or proteins expressed in a tissue or cell type
Resource: http://tissues.jensenlab.org/

Genes (17):
GTF2E1, CXCR4, TMPRSS11A, UBA3, GTF2E2, VPS37C, GRSF1, UBE2E3, HCP5, GPR160, PSG3, DHX8, FBXO11, ITIH4, WDR82, CCR5, USP45

Gene list: TZM-bl_cell
